# B-428

Organism: Homo sapiens
Source: Probes & Drugs

Targets (7):
- PLAU (plasminogen activator, urokinase): inhibitor; biochemical pActivity 6.68; cellular pActivity 6.5
- F2 (coagulation factor II, thrombin): inhibitor; biochemical pActivity 4.7
- F10 (coagulation factor X): biochemical pActivity 4.66
- PRSS1 (serine protease 1): biochemical pActivity 6.36
- F9 (coagulation factor IX): inhibitor; biochemical pActivity 6.02
- TPSB2 (tryptase beta 2): biochemical pActivity 5.82
- PLAT (plasminogen activator, tissue type): biochemical pActivity 4.77
